Organism: Homo sapiens
Source: Harmonizome dataset CCLE Cell Line Gene Mutation Profiles
Set type: cell line
Association: gene-cell line associations by mutation of gene in cell line
Measurement: gene mutation by hybrid capture sequencing

Genes (115):
ADAM17, ADAM28, ADGRG4, AKAP12, AKAP9, ALPK2, ASPH, AURKC, BCL2L11, BCR, BUB1B, CACNA1F, CACNB2, CAMK1, CAMKV, CARD10, CASP4, CATSPERB, CEP43, CHD1, CHD9, CILK1, CLTCL1, CNTN6, CREB3L2,
CREBBP, CSF1R, CSNK1A1L, CXCR4, CYLD, DLC1, DNAH8, EDN1, EPHA4, EPHA6, ETV1, FANCG, FGFR3, FGFR4, FLI1, FLNB, GCNT2, GRIA3, GUCY2C, HAPLN1, HERC2, HIF1A, ILK, ING1, IRS1,
ITPR2, KAT6B, KLK7, KMT2C, LNX2, MAF, MAML2, MAML3, MAP3K14, MAP3K20, MAPK14, MAX, MCF2, MEN1, MIEN1, MLF1, MLLT6, MMP20, MSH3, MYC, NAV3, NCAM1, NCOA3, NEK6, NLRP3,
NPR1, NR1H2, NUMA1, OLFM4, PAPPA, PAX3, PAX8, PAXIP1, PDE4DIP, PGR, PIK3C2G, PIK3R4, PIP5K1A, PMAIP1, PMS1, PNCK, POMK, PORCN, PREX2, PRKDC, PTPRT, RASGRF2, RECQL4, RPTOR, SCYL2,
SMURF2, SPEN, STK31, SUFU, TG, TMEM123, TOP2A, TP53, TRPM6, TSSK4, TTN, UBE3B, UNC13C, VEGFC, ZFP69B

Gene set: RAJI
